actinin binding
Mus musculus, Gene Ontology annotations

Binding to actinin, any member of a family of proteins that crosslink F-actin.

Identifier: GO:0042805
Synonyms: capZ binding
Parent terms: is a cytoskeletal protein binding
Child terms with annotated genes: alpha-actinin binding (29)
Aspect: molecular function
Evidence codes: IBA biological aspect of ancestor; IDA direct assay; IEA electronic annotation; IPI physical interaction; ISO sequence orthology

Genes annotated directly (9):
- Csrp1 (cysteine and glycine-rich protein 1): enables, IBA
- Csrp2 (cysteine and glycine-rich protein 2): enables, IBA
- Csrp3 (cysteine and glycine-rich protein 3): enables, IDA PMID:12507422; IBA
- Micall2 (MICAL-like 2): enables, IPI with Actn4 PMID:23890175; IPI with Actn1 PMID:23890175
- Myoz1 (myozenin 1): enables, IEA; ISO
- Nfkb1 (nuclear factor of kappa light polypeptide gene enhancer in B cells 1, p105): enables, IEA; ISO
- Pkd2 (polycystin 2, transient receptor potential cation channel): enables, IEA; ISO
- Rela (Rela proto-oncogene, NFKB subunit): enables, IPI with Actn4 (occurs in renal glomerulus) PMID:25411248; IEA; ISO
- Trpc5 (transient receptor potential cation channel, subfamily C, member 5): enables, ISO; IEA

Genes annotated directly: enables, ISO (8):
Hnrnpk Lmo7 Pdlim3 Pdlim4 Pdlim5 Prom1 Trpc6 Ttn

Further genes annotated to more specific terms (24):
- Nphs1 (nephrosis 1, nephrin)
- Magi1 (membrane associated guanylate kinase, WW and PDZ domain containing 1)
- Adora2a (adenosine A2a receptor)
- Rara (retinoic acid receptor, alpha)
- Cacna1c (calcium channel, voltage-dependent, L type, alpha 1C subunit)
- Cacna1d (calcium channel, voltage-dependent, L type, alpha 1D subunit)
- Pkd2l1 (polycystic kidney disease 2-like 1)
- Mypn (myopalladin)
- Myot (myotilin)
- Pparg (peroxisome proliferator activated receptor gamma)
- Itgb1 (integrin beta 1 (fibronectin receptor beta))
- Pdlim7 (PDZ and LIM domain 7)
- Xirp2 (xin actin-binding repeat containing 2)
- Dag1 (dystroglycan 1)
- Pdlim1 (PDZ and LIM domain 1 (elfin))
- Nrap (nebulin-related anchoring protein)
- Ptprt (protein tyrosine phosphatase receptor type T)
- Lrrc10 (leucine rich repeat containing 10)
- Kcna5 (potassium voltage-gated channel, shaker-related subfamily, member 5)
- Ldb3 (LIM domain binding 3)
- Synpo2 (synaptopodin 2)
- Kcnn2 (potassium intermediate/small conductance calcium-activated channel, subfamily N, member 2)
- Alms1 (ALMS1, centrosome and basal body associated)
- Pdlim2 (PDZ and LIM domain 2)
